Organism: Homo sapiens
Source: Probes & Drugs

Targets (4):
- IL2 (interleukin 2): modulator
- KMT2A (lysine methyltransferase 2A): biochemical pActivity 4.4
- MEN1 (menin 1): biochemical pActivity 4.4
- PGR (progesterone receptor): biochemical pActivity 4.54

Compound: ROQUINIMEX
